Compound: CANNABIDIOL
Species: Homo sapiens
Database: Probes & Drugs

Targets (90):
- AANAT (aralkylamine N-acetyltransferase): inhibitor
- ABCB11 (ATP binding cassette subfamily B member 11): biochemical pActivity 4.28
- ACAT1 (acetyl-CoA acetyltransferase 1): inhibitor
- ACHE (acetylcholinesterase (Yt blood group)): biochemical pActivity 4.77
- ADORA1 (adenosine A1 receptor): activator
- ADORA3 (adenosine A3 receptor): biochemical pActivity 4.9
- ADRA2B (adrenoceptor alpha 2B): biochemical pActivity 5.5
- ADRA2C (adrenoceptor alpha 2C): biochemical pActivity 5.43
- BCHE (butyrylcholinesterase): biochemical pActivity 6.17
- CACNA1C (calcium voltage-gated channel subunit alpha1 C): cellular pActivity 7.0
- CACNA1G (calcium voltage-gated channel subunit alpha1 G): inhibitor
- CACNA1H (calcium voltage-gated channel subunit alpha1 H): inhibitor
- CACNA1I (calcium voltage-gated channel subunit alpha1 I): inhibitor
- CASP1 (caspase 1): biochemical pActivity 7.73
- CAT (catalase): inhibitor
- CCKAR (cholecystokinin A receptor): biochemical pActivity 4.74
- CHRM2 (cholinergic receptor muscarinic 2): cellular pActivity 5.1
- CHRNA7 (cholinergic receptor nicotinic alpha 7 subunit): positive allosteric modulator
- CNR1 (cannabinoid receptor 1): allosteric modulator, modulator, negative allosteric modulator, antagonist; biochemical pActivity 5.83; cellular pActivity 5.62; drug target
- CNR2 (cannabinoid receptor 2): inverse agonist, antagonist; biochemical pActivity 5.54; cellular pActivity 6.95
- CYP17A1 (cytochrome P450 family 17 subfamily A member 1): inhibitor
- CYP1A1 (cytochrome P450 family 1 subfamily A member 1): biochemical pActivity 6.81
- CYP1A2 (cytochrome P450 family 1 subfamily A member 2): biochemical pActivity 5.57
- CYP1B1 (cytochrome P450 family 1 subfamily B member 1): biochemical pActivity 5.44
- CYP2A6 (cytochrome P450 family 2 subfamily A member 6): cellular pActivity 4.26
- CYP2B6 (cytochrome P450 family 2 subfamily B member 6): cellular pActivity 6.16
- CYP2C11: biochemical pActivity 4.68
- CYP2C19 (cytochrome P450 family 2 subfamily C member 19): biochemical pActivity 6.1
- CYP2C9 (cytochrome P450 family 2 subfamily C member 9): biochemical pActivity 5.25
- CYP2D6 (cytochrome P450 family 2 subfamily D member 6 (gene/pseudogene)): biochemical pActivity 5.62
- CYP3A4 (cytochrome P450 family 3 subfamily A member 4): cellular pActivity 6.0
- CYP3A5 (cytochrome P450 family 3 subfamily A member 5): cellular pActivity 6.72
- CYP3A7 (cytochrome P450 family 3 subfamily A member 7): cellular pActivity 4.91
- DRD1 (dopamine receptor D1): biochemical pActivity 5.57; cellular pActivity 5.0
- DRD2 (dopamine receptor D2): biochemical pActivity 7.86
- FAAH (fatty acid amide hydrolase): biochemical pActivity 4.41
- GABRB2 (gamma-aminobutyric acid type A receptor subunit beta2): biochemical pActivity 6.89
- GLRA1 (glycine receptor alpha 1): allosteric modulator
- GLRA2 (glycine receptor alpha 2): cellular pActivity 5.57
- GLRA3 (glycine receptor alpha 3): potentiator
- GLRB (glycine receptor beta): allosteric modulator
- GPR12 (G protein-coupled receptor 12): inverse agonist
- GPR18 (G protein-coupled receptor 18): partial agonist; biochemical pActivity 4.29
- GPR55 (G protein-coupled receptor 55): antagonist; biochemical pActivity 6.4
- GPX1 (glutathione peroxidase 1): stimulator
- GSR (glutathione-disulfide reductase): stimulator
- HMGCR (3-hydroxy-3-methylglutaryl-CoA reductase): stimulator
- HRH3 (histamine receptor H3): biochemical pActivity 5.04
- HTR1A (5-hydroxytryptamine receptor 1A): agonist; biochemical pActivity 4.8; cellular pActivity 5.24
- HTR2A (5-hydroxytryptamine receptor 2A): agonist; cellular pActivity 5.33
- HTR2B (5-hydroxytryptamine receptor 2B): cellular pActivity 5.64
- HTR2C (5-hydroxytryptamine receptor 2C): biochemical pActivity 5.96
- HTR3A (5-hydroxytryptamine receptor 3A): antagonist
- IDO1 (indoleamine 2,3-dioxygenase 1): inhibitor
- KCNMA1 (potassium calcium-activated channel subfamily M alpha 1): cellular pActivity 6.55
- LDHA (lactate dehydrogenase A): biochemical pActivity 4.62
- MC3R (melanocortin 3 receptor): biochemical pActivity 4.6
- MLNR (motilin receptor): biochemical pActivity 4.69
- NAAA (N-acylethanolamine acid amidase): inhibitor
- NQO1 (NAD(P)H quinone dehydrogenase 1): inhibitor
- NR1I2 (nuclear receptor subfamily 1 group I member 2): biochemical pActivity 6.17
- OPRD1 (opioid receptor delta 1): allosteric modulator; biochemical pActivity 5.19
- OPRK1 (opioid receptor kappa 1): biochemical pActivity 5.64
- OPRM1 (opioid receptor mu 1): allosteric modulator; biochemical pActivity 5.14; cellular pActivity 6.13
- PDE3A (phosphodiesterase 3A): biochemical pActivity 4.6
- PDE9A (phosphodiesterase 9A): biochemical pActivity 6.96
- PPARG (peroxisome proliferator activated receptor gamma): activator; biochemical pActivity 4.64
- PTGS1 (prostaglandin-endoperoxide synthase 1): inhibitor; biochemical pActivity 6.11
- PTGS2 (prostaglandin-endoperoxide synthase 2): inhibitor; biochemical pActivity 5.8
- SCN10A (sodium voltage-gated channel alpha subunit 10): blocker; biochemical pActivity 5.7
- SCN1A (sodium voltage-gated channel alpha subunit 1): blocker; biochemical pActivity 5.22
- SCN2A (sodium voltage-gated channel alpha subunit 2): blocker; biochemical pActivity 5.54
- SCN3A (sodium voltage-gated channel alpha subunit 3): blocker; biochemical pActivity 5.48
- SCN4A (sodium voltage-gated channel alpha subunit 4): blocker; biochemical pActivity 5.36
- SCN5A (sodium voltage-gated channel alpha subunit 5): blocker; biochemical pActivity 5.42
- SCN8A (sodium voltage-gated channel alpha subunit 8): blocker; biochemical pActivity 5.52
- SCN9A (sodium voltage-gated channel alpha subunit 9): blocker; biochemical pActivity 6.12; cellular pActivity 5.74
- SLC29A1 (solute carrier family 29 member 1 (Augustine blood group)): biochemical pActivity 6.6
- SLC6A2 (solute carrier family 6 member 2): biochemical pActivity 4.76
- SLC6A3 (solute carrier family 6 member 3): biochemical pActivity 4.55
- SOD1 (superoxide dismutase 1): inhibitor
- TBXA2R (thromboxane A2 receptor): cellular pActivity 5.89
- TMEM97 (transmembrane protein 97): biochemical pActivity 5.47
- TRPA1 (transient receptor potential cation channel subfamily A member 1): agonist; biochemical pActivity 6.32; cellular pActivity 6.65
- TRPM8 (transient receptor potential cation channel subfamily M member 8): agonist, antagonist; biochemical pActivity 7.22; cellular pActivity 6.38
- TRPV1 (transient receptor potential cation channel subfamily V member 1): activator; cellular pActivity 5.43
- TRPV2 (transient receptor potential cation channel subfamily V member 2): activator; biochemical pActivity 4.5; cellular pActivity 5.92
- TRPV3 (transient receptor potential cation channel subfamily V member 3): cellular pActivity 6.2
- TRPV4 (transient receptor potential cation channel subfamily V member 4): activator; cellular pActivity 5.64
- VDAC1 (voltage dependent anion channel 1): inhibitor
